GO term: riboflavin biosynthetic process
Species: Candida parapsilosis CDC317
Database: Gene Ontology annotations
Description: The chemical reactions and pathways resulting in the formation of riboflavin (vitamin B2), the precursor for the coenzymes flavin mononucleotide (FMN) and flavin adenine dinucleotide (FAD).
Identifier: GO:0009231
Synonyms: riboflavin anabolism; riboflavin biosynthesis; riboflavin formation; riboflavin synthesis; vitamin B2 biosynthesis; vitamin B2 biosynthetic process
Parent terms: is a riboflavin metabolic process; is a water-soluble vitamin biosynthetic process; is a flavin-containing compound biosynthetic process
Aspect: biological process
Evidence codes: IEA electronic annotation

Genes annotated directly (1):
- CPAR2_202590 (riboflavin kinase): acts upstream of or within, IEA
